Organism: Homo sapiens
Source: miEAA, miRPathDB GO Biological process mature

microRNAs (1):
hsa-miR-146a-5p

microRNA set: serotonin uptake
